microRNA set: negative regulation of endopeptidase activity (GO:0010951)
Species: Homo sapiens
Database: miEAA, GO Annotations indirect mature

microRNAs (337):
hsa-miR-149-5p, hsa-miR-6129, hsa-miR-1237-3p, hsa-miR-3681-3p, hsa-miR-6892-3p, hsa-miR-4793-3p, hsa-miR-6792-3p, hsa-miR-99a-5p, hsa-miR-6500-3p, hsa-miR-548v, hsa-miR-4451, hsa-miR-451a, hsa-miR-148b-3p, hsa-miR-302d-3p, hsa-miR-181a-5p, hsa-miR-6832-5p, hsa-miR-6836-3p, hsa-miR-4287, hsa-miR-10a-5p, hsa-miR-320a-3p, hsa-miR-6769b-3p, hsa-miR-2115-5p, hsa-miR-3064-5p, hsa-miR-486-5p, hsa-miR-3941,
hsa-miR-7-5p, hsa-miR-137-3p, hsa-miR-378d, hsa-miR-205-3p, hsa-miR-6832-3p, hsa-miR-6882-5p, hsa-miR-361-3p, hsa-miR-1193, hsa-miR-6817-3p, hsa-miR-4794, hsa-miR-4723-3p, hsa-miR-613, hsa-miR-4517, hsa-miR-4643, hsa-miR-365b-3p, hsa-miR-92a-3p, hsa-miR-2355-3p, hsa-miR-3140-5p, hsa-miR-508-5p, hsa-miR-188-5p, hsa-miR-6133, hsa-miR-5695, hsa-miR-3977, hsa-miR-4446-3p, hsa-miR-203b-3p,
hsa-miR-7158-5p, hsa-miR-1283, hsa-miR-8071, hsa-miR-5001-5p, hsa-miR-331-3p, hsa-miR-149-3p, hsa-miR-6742-3p, hsa-miR-93-5p, hsa-miR-216a-3p, hsa-miR-218-5p, hsa-miR-892b, hsa-miR-4650-3p, hsa-miR-4708-3p, hsa-miR-186-5p, hsa-miR-106a-5p, hsa-miR-16-5p, hsa-miR-17-5p, hsa-miR-4742-3p, hsa-miR-193b-3p, hsa-miR-4638-3p, hsa-miR-3667-3p, hsa-miR-335-5p, hsa-miR-155-5p, hsa-miR-8059, hsa-miR-3909,
hsa-miR-6801-3p, hsa-miR-429, hsa-miR-5580-5p, hsa-miR-4726-3p, hsa-let-7e-5p, hsa-miR-6887-3p, hsa-miR-6824-3p, hsa-miR-4687-5p, hsa-miR-374b-5p, hsa-miR-6774-5p, hsa-miR-128-3p, hsa-miR-494-3p, hsa-miR-378a-5p, hsa-miR-185-5p, hsa-miR-301a-3p, hsa-miR-224-5p, hsa-miR-365a-3p, hsa-miR-4772-3p, hsa-miR-1271-5p, hsa-miR-1200, hsa-miR-4498, hsa-miR-6809-3p, hsa-miR-4426, hsa-miR-1249-5p, hsa-miR-133a-3p,
hsa-miR-4255, hsa-miR-4685-3p, hsa-miR-519a-3p, hsa-miR-556-5p, hsa-miR-29a-3p, hsa-miR-378b, hsa-miR-496, hsa-miR-19a-3p, hsa-miR-3529-5p, hsa-miR-6852-3p, hsa-miR-3138, hsa-miR-6864-3p, hsa-miR-378c, hsa-miR-4471, hsa-miR-10b-5p, hsa-miR-766-3p, hsa-miR-192-5p, hsa-miR-29b-3p, hsa-miR-324-3p, hsa-miR-542-3p, hsa-miR-103a-3p, hsa-miR-34a-5p, hsa-miR-302b-3p, hsa-miR-146a-5p, hsa-miR-1827,
hsa-miR-378i, hsa-miR-6849-3p, hsa-miR-603, hsa-miR-379-5p, hsa-miR-340-5p, hsa-miR-7110-3p, hsa-miR-92b-3p, hsa-miR-6081, hsa-miR-1229-3p, hsa-miR-1343-3p, hsa-miR-515-5p, hsa-miR-143-3p, hsa-miR-762, hsa-miR-499b-5p, hsa-miR-5088-3p, hsa-miR-5590-5p, hsa-miR-6890-3p, hsa-miR-187-5p, hsa-miR-30c-5p, hsa-miR-27a-5p, hsa-miR-625-3p, hsa-miR-3940-5p, hsa-miR-629-3p, hsa-miR-141-5p, hsa-miR-105-5p,
hsa-miR-4659b-5p, hsa-miR-589-5p, hsa-miR-4789-3p, hsa-miR-363-5p, hsa-miR-6765-5p, hsa-miR-6776-5p, hsa-miR-635, hsa-miR-107, hsa-miR-6778-3p, hsa-miR-23a-5p, hsa-miR-302a-3p, hsa-miR-138-2-3p, hsa-miR-30d-5p, hsa-miR-3123, hsa-miR-197-3p, hsa-miR-6791-3p, hsa-miR-302c-3p, hsa-miR-5197-3p, hsa-miR-3183, hsa-miR-4284, hsa-miR-4776-3p, hsa-miR-17-3p, hsa-miR-148a-3p, hsa-miR-21-5p, hsa-miR-4289,
hsa-miR-6797-5p, hsa-miR-488-5p, hsa-miR-4689, hsa-miR-204-5p, hsa-miR-6756-3p, hsa-miR-206, hsa-miR-4745-5p, hsa-miR-370-5p, hsa-miR-615-3p, hsa-miR-676-3p, hsa-miR-4507, hsa-miR-181b-5p, hsa-miR-6741-5p, hsa-miR-330-5p, hsa-miR-377-3p, hsa-miR-30b-5p, hsa-miR-1825, hsa-miR-708-5p, hsa-miR-185-3p, hsa-miR-4762-5p, hsa-miR-4510, hsa-miR-199a-3p, hsa-miR-5193, hsa-miR-644a, hsa-miR-3191-5p,
hsa-miR-6810-3p, hsa-miR-182-5p, hsa-miR-326, hsa-miR-30c-2-3p, hsa-miR-637, hsa-miR-22-3p, hsa-miR-498-5p, hsa-miR-6893-5p, hsa-miR-519e-5p, hsa-miR-199b-5p, hsa-miR-25-3p, hsa-miR-6130, hsa-miR-6073, hsa-miR-501-5p, hsa-miR-211-5p, hsa-miR-122b-5p, hsa-miR-7111-3p, hsa-miR-6736-5p, hsa-miR-483-3p, hsa-miR-20a-5p, hsa-let-7b-5p, hsa-miR-20b-3p, hsa-miR-8485, hsa-miR-4662b, hsa-miR-6829-3p,
hsa-miR-200c-3p, hsa-miR-142-3p, hsa-miR-6512-3p, hsa-miR-7150, hsa-miR-3185, hsa-miR-30e-5p, hsa-miR-409-3p, hsa-miR-4690-5p, hsa-miR-23b-3p, hsa-miR-146b-5p, hsa-miR-3614-5p, hsa-miR-519d-3p, hsa-miR-7153-5p, hsa-miR-4492, hsa-miR-221-3p, hsa-miR-100-5p, hsa-miR-4659a-5p, hsa-miR-6854-5p, hsa-miR-4701-3p, hsa-miR-769-3p, hsa-miR-6866-3p, hsa-miR-6783-3p, hsa-miR-6503-3p, hsa-miR-6127, hsa-miR-4481,
hsa-miR-5002-5p, hsa-miR-6720-5p, hsa-miR-4757-3p, hsa-miR-222-3p, hsa-miR-7703, hsa-miR-133b, hsa-miR-26b-3p, hsa-miR-544a, hsa-miR-23a-3p, hsa-miR-30e-3p, hsa-miR-125b-5p, hsa-miR-2276-3p, hsa-miR-519c-3p, hsa-miR-362-3p, hsa-miR-19a-5p, hsa-miR-378f, hsa-miR-6839-3p, hsa-miR-1293, hsa-miR-9-5p, hsa-miR-192-3p, hsa-miR-3127-3p, hsa-miR-877-3p, hsa-miR-1304-5p, hsa-miR-184, hsa-miR-1304-3p,
hsa-miR-32-5p, hsa-miR-126-3p, hsa-miR-4768-5p, hsa-miR-26b-5p, hsa-miR-423-5p, hsa-miR-767-5p, hsa-miR-1262, hsa-miR-4721, hsa-miR-3672, hsa-miR-661, hsa-miR-873-3p, hsa-miR-664a-5p, hsa-miR-29b-2-5p, hsa-miR-196b-5p, hsa-miR-145-5p, hsa-miR-6745, hsa-miR-495-3p, hsa-miR-342-3p, hsa-miR-296-3p, hsa-miR-6873-3p, hsa-miR-124-3p, hsa-miR-654-3p, hsa-miR-1183, hsa-miR-125a-5p, hsa-miR-342-5p,
hsa-miR-484, hsa-miR-29c-3p, hsa-miR-96-5p, hsa-miR-106b-3p, hsa-miR-378h, hsa-miR-518c-5p, hsa-miR-4750-3p, hsa-miR-329-3p, hsa-miR-378e, hsa-miR-199a-5p, hsa-miR-18b-5p, hsa-miR-4691-5p, hsa-miR-3145-5p, hsa-miR-1292-5p, hsa-miR-6764-3p, hsa-miR-4463, hsa-miR-4647, hsa-miR-519d-5p, hsa-miR-30a-5p, hsa-miR-6807-5p, hsa-miR-6808-5p, hsa-miR-6749-3p, hsa-miR-6833-3p, hsa-miR-6871-5p, hsa-miR-382-3p,
hsa-miR-6846-3p, hsa-miR-940, hsa-miR-127-3p, hsa-miR-422a, hsa-miR-580-3p, hsa-miR-6504-5p, hsa-miR-138-5p, hsa-miR-6859-3p, hsa-miR-23b-5p, hsa-miR-200b-3p, hsa-miR-1-3p, hsa-miR-378a-3p
